Organism: Rattus norvegicus
Source: Alliance of Genome Resources disease annotations
Evidence codes: IEA electronic annotation

Associated genes (1):
- Gdf6 (growth differentiation factor 6): implicated via orthology, IEA based on GDF6 (Hsa)

Disease: Leber congenital amaurosis 17
A Leber congenital amaurosis that has material basis in mutation in the GDF6 gene on chromosome 8q22.
Identifier: DOID:0110217
Synonyms: LCA17
Parent terms: is a autosomal recessive disease; is a Leber congenital amaurosis
